# cerebellar molecular layer morphogenesis

Organism: Sus scrofa
Source: Gene Ontology annotations
Aspect: biological process
Evidence codes: IEA electronic annotation

The process in which the anatomical structure of the cerebellar molecular layer is generated and organized. The molecular layer is the outermost layer of the cerebellar cortex. It contains the parallel fibers of the granule cells, interneurons such as stellate and basket cells, and the dendrites of the underlying Purkinje cells.

Genes annotated directly (1):
- ZNF365 (zinc finger protein 365): involved in, IEA

Further genes annotated to more specific terms (1):
DLL1

Identifier: GO:0021687
Parent terms: is a anatomical structure morphogenesis; part of cerebellar molecular layer development; part of cerebellar cortex morphogenesis
Child terms with annotated genes: cerebellar molecular layer formation (1)
